Human papillomavirus 65: curated Gene Ontology annotations
Source: UniProt-GOA
Evidence codes: ISS sequence or structural similarity

host cell cytoplasm (cellular component, GO:0030430)
- E4 (Protein E4): located in, ISS

host cell nucleus (cellular component, GO:0042025)
- P0DOD4 (Protein E8^E2C): located in, ISS
- E4: located in, ISS
